Organism: Mus musculus
Source: miEAA, NPInter mature

microRNAs (3):
mmu-miR-137-3p, mmu-miR-29a-3p, mmu-miR-335-3p

microRNA set: Tnks
